microRNA set: TAF1C
Species: Homo sapiens
Database: miEAA, NPInter mature

microRNAs (10):
- hsa-miR-2114-3p
- hsa-miR-22-3p
- hsa-miR-223-3p
- hsa-miR-30d-3p
- hsa-miR-424-3p
- hsa-miR-4261
- hsa-miR-490-3p
- hsa-miR-548a-3p
- hsa-miR-619-3p
- hsa-miR-670-3p
